# PD228968

Organism: Homo sapiens
Source: Probes & Drugs

Targets (7):
- LMNA (lamin A/C): biochemical pActivity 5.35
- TSHR (thyroid stimulating hormone receptor): biochemical pActivity 5.5
- LEF: biochemical pActivity 6.0
- AMPC: biochemical pActivity 5.3
- MAPT (microtubule associated protein tau): biochemical pActivity 4.7
- HTT (huntingtin): biochemical pActivity 5.75
- RORC (RAR related orphan receptor C): biochemical pActivity 4.95
